Glycine, serine and threonine metabolism
Caenorhabditis elegans, WormEnrichr library KEGG 2019

Set type: genes taking part in a curated pathway

Genes (27):
- Y37E3.17 (Dimethylglycine dehydrogenase, mitochondrial)
- chdh-1 (Glucose-methanol-choline oxidoreductase N-terminal domain-containing protein)
- mel-32 (Serine hydroxymethyltransferase)
- daao-1 (D-amino-acid oxidase)
- dld-1 (Dihydrolipoyl dehydrogenase, mitochondrial)
- F08F3.4 (L-threonine 3-dehydrogenase, mitochondrial)
- cbs-2 (Putative cystathionine beta-synthase cbs-2)
- gcsh-2 (Glycine cleavage system H protein)
- srdh-1 (L-serine deaminase)
- gldc-1 (Glycine cleavage system P protein)
- T09B4.8 (Alanine--glyoxylate aminotransferase 2, mitochondrial)
- C15B12.1 (Putative sarcosine oxidase)
- alh-9 (Putative aldehyde dehydrogenase family 7 member A1 homolog)
- T25B9.1 (Aminotransferase class I/classII large domain-containing protein)
- gcsh-1 (Glycine cleavage system H protein)
- cbs-1 (Cystathionine beta-synthase cbs-1)
- cth-1 (cystathionine gamma-lyase)
- phdh-1 (D-3-phosphoglycerate dehydrogenase)
- Y62E10A.13 (Phosphoserine phosphatase)
- R102.4 (Aromatic amino acid beta-eliminating lyase/threonine aldolase domain-containing protein;Beta_elim_lyase domain-containing protein)
- cth-2 (Putative cystathionine gamma-lyase 2)
- F26H9.5 (putative phosphoserine aminotransferase)
- ipgm-1 (2,3-bisphosphoglycerate-independent phosphoglycerate mutase)
- Y51H7C.9 (Serine racemase)
- agxt-1 (Alanine--glyoxylate aminotransferase)
- C13B9.2 (glycerate kinase type-2 family protein)
- gcst-1 (Aminomethyltransferase)
